# PMC4098942 F3

Organism: Homo sapiens
Source: Enrichr library PFOCR Pathways 2023
Set type: genes read from a pathway figure of a published paper
Resource: https://pfocr.wikipathways.org/

Genes (16):
- AACS (acetoacetyl-CoA synthetase)
- APBA2 (amyloid beta precursor protein binding family A member 2)
- CASK (calcium/calmodulin dependent serine protein kinase)
- ECT2 (epithelial cell transforming 2)
- EGF (epidermal growth factor)
- EGFR (epidermal growth factor receptor)
- FOXB1 (forkhead box B1)
- GRB2 (growth factor receptor bound protein 2)
- HOXB5 (homeobox B5)
- KSR1 (kinase suppressor of ras 1)
- LIN7C (lin-7 cell polarity scaffold C)
- MARK1 (microtubule affinity regulating kinase 1)
- MED23 (mediator complex subunit 23)
- PTPN11 (protein tyrosine phosphatase non-receptor type 11)
- RHOA (ras homolog family member A)
- SOS1 (SOS Ras/Rac guanine nucleotide exchange factor 1)

Study: PMC4098942
